MP_ABNORMAL_AMYLASE_ACTIVITY
Mus musculus, MSigDB 2026.2.Mm, Mammalian Phenotype Ontology

any anomaly in the ability to catalyze the hydrolysis of amylose or an amylose derivative

Exact source: MP:0014980

Members (6):
Vamp8, Dll1, Il4, Enam, Mgam, Scube3
